mmu-miR-455-3p
Mus musculus, RegNetwork

Targets (326):
Calcr Bod1 Umod Ccnj Prr7 Sec11a Crebzf Cpne4 Arhgef12 Pnpla6 Ppp6c Lypd3 Pramel39-ps Abcf3 Alg5 Col19a1 Eif4e Nfkbil1 Fbxl15 St6galnac6 Tmub1 Zfp462 Vamp8 Nln Nnt
Dnajb12 Calm2 Clec4f Vsnl1 Ndufa2 Scn2b Sppl3 Armc8 H2-Q10 Filip1l Zfp410 Stxbp5 Khdrbs3 Actr1a BC031353 Nudt13 AI661453 Nr2f2 Rere Cd244a Pik3r1 Qrich1 Fbrs Tbc1d21 Trim3
Zswim8 Ppp1r21 Nlrp4f Ccdc70 Eif4e3 Aph1a Dlg4 Colec12 Pou3f3 Gnl1 Pla2g3 Fbxo42 Rmnd5a Fam53c Sumo1 Sdhc Slc25a20 Sap130 Fzd5 Cbln2 Ss18 Plagl2 Hif1an Leng8 Scai
Ppp1r1b Atp2b4 Stk17b Rnf145 2010003K11Rik Rce1 Tenm4 Smtn Etv1 Ssr1 Psmd4 Tnrc6b Tfdp2 Hoxd4 Esco1 Bax Trim46 Smg1 Cog2 Sar1a Snrpa1 Zbtb18 Ott Nova1 Nup35
Kremen2 Tmprss6 Gm7276 Greb1 Scube2 Adam10 Rtcb Cdon Suv39h1 Slc35f1 Htr1a Rab1b Taf5 Zfp474 Pde2a Mras Twist1 Hsf1 H2-D1 Mtch1 Apbb1 Vkorc1 Ppp1r10 Fndc5 Gtpbp1
Mical2 Fgf6 Smad2 Osbpl8 Nrxn1 Gjc1 Fgfr1 Tmc5 Plekha1 Brpf1 Pax6 Gnao1 Psat1 Fhip1b Ei24 Dcx Naa30 Atp11a Snx2 Ramp2 Hdac2 Kcnab1 Tmtc1 Dazap1 Arhgef1
Ssu2 Rgp1 Zfp12 Pkm Sox6 Nwd2 Fnbp1l Bri3 Mical1 Ccdc117 Cox8c Parp6 Pcbp2 Topors Taf9 Ints13 Ap1g1 Lpar2 Acan Flnc Neurod6 Lpar3 Ncstn Fbxw11 Golt1a
Gnb5 Anp32b Ip6k2 Dnaaf9 Fbxo45 Sncb Nsd3 Tbx4 Adamts8 Fbxo47 Hoxc4 Trim33 Lhx2 Ahi1 Tle4 Gsg1l Pnkd Reep1 Kcnj2 Tox3 Odz3 Fzd1 Slc1a6 Edn2 Pgrmc1
Cdca5 Tmie Atxn7 Atxn7l3b Csn1s2a Ube2q2 Nup153 Prmt2 Ppp2r2a Kng2 Arx Phtf1 Znhit6 Sirt1 Fchsd2 Sncaip Cul3 Mepce Trub1 Ephb1 Ppp1r9a Irs1 Ubtf Mrps28 Inpp4b
Lsm2 Tardbp Arid2 Jpt1 Uxt Syn2 Magi1 Sowahb Rbm4 Adamts18 Slc25a3 Ets2 Stim2 Slc1a3 Mcl1 Ptpn9 Gjd2 Kdr Ubfd1 Atxn7l3 Eif4g1 Rusc1 Map3k1 Egln2 H13
Eif2b2 Nfkbid Eif4a2 Sp100 Tln2 Ppm1g Fermt2 Arid1b Klhdc10 Trip12 Adra1b Blmh Elf3 Rfx4 Dcun1d1 Nos3 Rwdd1 Calr Nsf Plk2 Efs Asb1 Ift27 Zmym4 Hivep2
Gldc Tasl Il17a Id2 Ppme1 Tef Rictor Arap3 Eya2 Spry1 Epc1 Flot1 Rilpl1 Hycc1 Rhbdf1 Dynll2 Ppfibp2 Polm Arhgap32 Rtn4 Sccpdh Hcrtr1 Cst9 BC048507 Zfp36l1
Pym1 Dnmt3a Rab30 Ddx19b Glcci1 Lin52 Mrps23 St7 Cacna2d2 Ptprr Mfsd2a Btg2 Tmem62 Dnaja2 Gstp1 Tesk2 Zranb3 Josd1 Ccn5 Dynll1 Mospd1 H2az1 B3gat1 Plcd4 Lcn4
Cltc
